Disease: Baller-Gerold syndrome
Species: Xenopus tropicalis
Database: Alliance of Genome Resources disease annotations
Description: A synostosis characterized by coronal craniosynostosis, short stature, and aplasia or hypoplasia of the radial bone.
Identifier: DOID:0050654
Synonyms: BGS; craniosynostosis-radial aplasia syndrome; craniosynostosis with radial defects
Parent terms: is a syndrome; is a craniosynostosis
Evidence codes: IEA electronic annotation

Associated genes (2):
- helq (helicase, POLQ like): implicated via orthology, IEA based on HRQ1 (Sce)
- recql4 (RecQ helicase-like 4): implicated via orthology, IEA based on RECQL4 (Hsa), Recql4 (Mmu)
